microRNA set: Schwann cell migration (GO:0036135)
Species: Mus musculus
Database: miEAA, GO Annotations indirect mature

microRNAs (16):
mmu-miR-149-5p, mmu-miR-15a-5p, mmu-miR-128-3p, mmu-miR-541-5p, mmu-miR-758-3p, mmu-miR-301b-3p, mmu-miR-223-3p, mmu-miR-124-3p, mmu-miR-3065-5p, mmu-miR-24-3p, mmu-miR-103-3p, mmu-miR-137-3p, mmu-miR-34b-5p, mmu-miR-9-5p, mmu-miR-17-5p, mmu-miR-703
